Kinase: TRIO (trio Rho guanine nucleotide exchange factor)
Organism: Homo sapiens
Source: KEA3, prePPI library
Content: binding partners predicted by PrePPI

Interacting proteins (842):
AAK1 AATF ABCA1 ABI1 ABI2 ABI3 ABL1 ABL2 ABR ABRA ACAP1 ACAP2 ACTN1 ACTN3 ADORA1 ADRA1A AGAP1 AGAP2 AGAP5 AGAP7P AKAP13 AKT1 AKT3 ALS2 AMHR2
ANKFY1 ANKIB1 ANKRD10 ANKRD11 ANKRD17 ANKRD34A ANKRD50 ANKRD52 ANKRD65 APC APH1A APH1B APOA1 APP ARAP1 ARAP2 ARAP3 ARF6 ARFGEF1 ARFGEF2 ARFGEF3 ARHGAP1 ARHGAP17 ARHGAP27 ARHGAP29
ARHGAP31 ARHGAP4 ARHGAP5 ARHGAP6 ARHGDIA ARHGDIB ARHGEF1 ARHGEF10 ARHGEF10L ARHGEF11 ARHGEF12 ARHGEF15 ARHGEF16 ARHGEF17 ARHGEF18 ARHGEF19 ARHGEF2 ARHGEF25 ARHGEF26 ARHGEF28 ARHGEF3 ARHGEF33 ARHGEF37 ARHGEF38 ARHGEF39
ARHGEF4 ARHGEF40 ARHGEF5 ARHGEF6 ARHGEF7 ARHGEF9 ARL3 ARL5C ARL8A ASAP1 ASAP2 ASB1 ASB10 ASB16 BAIAP2 BCAR1 BCAR3 BCAS2 BCL10 BCL2L11 BCL2L13 BCL6 BCL9 BCL9L BCLAF1
BCORL1 BCR BID BLMH BMPR2 BRAF BRAP BRD4 BRSK1 BRSK2 BTK CALU CAMK1D CAMK1G CAMK2A CAMK2B CAMK2D CAMK2G CAMKK1 CAMKK2 CAMKV CAPRIN1 CASK CASP10 CASP2
CASP3 CASP8 CASP8AP2 CBL CBLB CCL24 CCL26 CCNA2 CCNB1 CCND1 CCND3 CCNE1 CCNE2 CCNG1 CCNP CD2 CD3E CD5 CDC42 CDC42BPA CDC42BPB CDC42EP1 CDC42EP4 CDC42EP5 CDC5L
CDH13 CDH2 CDIP1 CDK12 CDK14 CDK17 CDK2 CDK5R1 CDK5R2 CDK6 CDKL2 CDKN1A CDKN2A CDKN2C CFAP45 CFLAR CHUK COL1A2 CPAP CPLANE2 CRADD CRH CRK CRKL CSF1
CSK CSNK1A1 CSNK1D CSNK2A1 CTNNAL1 CTNNB1 CTTN CUL3 CUL4A DAB2 DAB2IP DAP DAP3 DAPK1 DAPK2 DAPK3 DAXX DBNL DCC DCLK2 DDR2 DEDD DEDD2 DGKZ DIABLO
DIRAS1 DIRAS2 DIRAS3 DISC1 DLC1 DLGAP1 DLGAP2 DLGAP4 DMPK DNAJC27 DNMBP DOCK1 DOCK7 DOK1 DOK3 DPF2 DRD2 DST DSTYK DYNC1H1 DYNC1LI2 DYNC2LI1 DYRK1A DYRK1B DYRK2
DYRK3 ECT2 EIF2AK4 ELMO1 ENAH EPHA8 ERAS ERBB2 ERN2 ERRFI1 ETS1 EVI5 EXOC1 F10 FARP1 FARP2 FAS FASLG FASTK FBXW11 FCHSD2 FEM1B FGD1 FGD2 FGD3
FGD4 FGD5 FGD6 FGF10 FGF14 FGF16 FGF17 FGF18 FGF2 FGF20 FGF21 FGF22 FGF23 FGF3 FGF5 FGF6 FGF8 FGF9 FICD FLNA FOXJ1 FOXO1 FRS2 FUT8 FYN
G3BP1 G3BP2 GAB1 GAPVD1 GBF1 GEM GIT1 GIT2 GMIP GNA12 GNA13 GNAI2 GNAS GNB1 GNB5 GP6 GPR55 GPR65 GRAP GRAP2 GRB2 GRK2 GRK3 GRK4 GRK5
GRK6 GRM1 GSK3A GSK3B GUCY2F HCLS1 HGS HIPK1 HIPK2 HIPK3 HRAS HTT HUNK IBTK IFT22 IFT27 IGF1 IKBKB IKBKE ILK INPPL1 IQGAP1 IQGAP3 IQSEC1 IQSEC2
IQSEC3 IRS1 IRS2 ITCH ITGB3BP ITPKB ITSN1 ITSN2 JAK1 JAK2 JMY KALRN KATNB1 KCND3 KCTD13 KDM6B KIDINS220 KNDC1 KRAS KRIT1 KSR1 LATS1 LATS2 LCK LCP2
LIMK1 LIMK2 LIMS1 LRRK1 LYST MACF1 MADD MAGED1 MAP2K1 MAP2K2 MAP2K7 MAP3K1 MAP3K10 MAP3K11 MAP3K13 MAP3K19 MAP3K2 MAP3K20 MAP3K3 MAP3K4 MAP3K5 MAP3K8 MAP3K9 MAP4K2 MAP4K3
MAP4K4 MAP4K5 MAPK1 MAPK11 MAPK12 MAPK14 MAPK3 MAPK8 MAPK8IP1 MAPK8IP2 MAPK9 MAPKAPK2 MAPKAPK3 MAPRE1 MARK2 MARK3 MARK4 MAST1 MAST2 MAST4 MCF2 MCF2L MCF2L2 MEX3C MFN2
MIB2 MINK1 MKNK1 MKNK2 MRAS MTOR MYC MYO1E MYO3A MYO3B MYO9B NACC1 NAV1 NAV2 NAV3 NCK1 NCK2 NCSTN NDEL1 NECTIN2 NEK11 NEK3 NEK6 NEK8 NEK9
NET1 NF1 NFKBIZ NGEF NGF NHSL1 NISCH NKIRAS1 NKIRAS2 NLK NOTCH1 NOTCH2 NOTCH3 NOTCH4 NOX5 NPR2 NRAS NRK NTRK1 NUAK1 OBSCN OTUD7B OXSR1 PAFAH1B1 PAK1
PAK2 PAK3 PDCD10 PDCD6 PDCD7 PDGFRB PDPK1 PEAK1 PHIP PHKG1 PHKG2 PHLDA1 PHLDA3 PIK3R1 PIK3R4 PKN1 PKN2 PLCE1 PLEC PLEKHG1 PLEKHG2 PLEKHG3 PLEKHG4 PLEKHG4B PLEKHG5
PLEKHG6 PLEKHG7 PLK4 PLK5 PLXNB1 POMK POPDC1 PPM1F PPP1R12A PPP1R13B PPP1R18 PPP1R2 PPP1R2P1 PPP2R5C PPP3CA PPP3R1 PREX1 PREX2 PRKAA1 PRKAB2 PRKACA PRKACB PRKAG2 PRKAR1B PRKAR2A
PRKAR2B PRKCA PRKCB PRKCE PRKCG PRKCZ PRKD1 PRKD2 PRKD3 PRKG1 PRKG2 PRKRA PRP4K PSD PSD2 PSD3 PSEN1 PSEN2 PSENEN PSKH2 PTH PTK2 PTK2B PTK7 PTN
PTPRD PTPRE PTPRF PTPRS PTPRU PXN QKI RAB10 RAB11A RAB11B RAB12 RAB13 RAB14 RAB15 RAB17 RAB18 RAB19 RAB1A RAB1B RAB1C RAB20 RAB21 RAB22A RAB23 RAB24
RAB25 RAB26 RAB27A RAB28 RAB29 RAB2A RAB2B RAB30 RAB31 RAB32 RAB33A RAB33B RAB34 RAB35 RAB36 RAB37 RAB39A RAB39B RAB3A RAB3B RAB3C RAB3D RAB40A RAB40C RAB41
RAB43 RAB44 RAB4A RAB4B RAB5A RAB5B RAB5C RAB6A RAB6B RAB6C RAB7A RAB8A RAB8B RAB9A RAB9B RABGAP1 RABL2A RABL2B RABL3 RABL6 RAC1 RAC2 RAC3 RAF1 RAI14
RALA RALB RALBP1 RALGAPB RALGDS RALGPS1 RALGPS2 RAP1A RAP1B RAP2A RAP2B RAP2C RAPGEF1 RAPGEF2 RAPGEF3 RAPGEF6 RAPGEFL1 RASA1 RASAL1 RASAL2 RASD1 RASD2 RASEF RASGRF1 RASGRF2
RASGRP2 RASGRP3 RASGRP4 RASL10A RASL10B RASL11A RASL11B RASL12 RB1 RCN1 REM1 REM2 REPS2 RERG RFXANK RGL2 RGL3 RHEB RHEBL1 RHOA RHOB RHOBTB1 RHOBTB2 RHOC RHOD
RHOF RHOG RHOH RHOJ RHOQ RHOT1 RHOT2 RHOU RHOV RIN2 RIPK1 RIPK3 RIT1 RIT2 RND2 RND3 ROCK1 ROCK2 ROR1 RPE RPS6KA2 RPS6KA3 RPS6KA4 RPS6KB1 RRAD
RRAGC RRAS RRAS2 RREB1 RTKN RTN4 RUNDC3A RUNX3 RYR2 SCAI SCRIB SCYL2 SENP1 SETD5 SFN SGK2 SGSM1 SGSM3 SH2B2 SH2D3A SH2D3C SH2D5 SH3GL1 SH3GL3 SH3GLB2
SH3KBP1 SH3PXD2A SH3PXD2B SH3RF1 SH3TC1 SHC1 SHC2 SHC3 SHOC2 SIK1 SIPA1L1 SIPA1L3 SLA2 SLC25A24 SMAD3 SMG6 SMNDC1 SNRK SOCS1 SOCS4 SON SORBS1 SORBS3 SORT1 SOS1
SOS2 SOX4 SPATA13 SPEG SPN SPOPL SPRY1 SPRY2 SPTBN1 SPTBN4 SQSTM1 SRC SS18 SST SSTR3 SSU72 STAC2 STAT3 STK10 STK17A STK17B STK3 STK32B STK32C STK35
STK38 STK39 STK4 STMN3 STX1B SYDE1 SYDE2 SYNE1 TANC1 TANC2 TAOK1 TAOK2 TAOK3 TBC1D12 TBC1D16 TBC1D20 TBC1D22B TBC1D23 TBC1D2B TBC1D30 TBC1D31 TBC1D9 TBCK TBK1 TBL1X
TBX3 TBX5 TENM1 TESK1 TGFB1 TIAL1 TIAM1 TIAM2 TICAM1 TLK1 TLK2 TLR2 TM2D1 TMEM102 TMEM214 TNFAIP1 TNFRSF10B TNFRSF25 TNIK TNK2 TNKS TNKS2 TNNI3K TOR1AIP1 TP53
TP53BP2 TP53INP1 TP73 TPM1 TRAF3 TRAF6 TRIM67 TRIO TRPM7 TSC1 TSC2 TSSK1B TSSK2 TSSK3 TSSK4 TTN UACA UHMK1 ULK1 ULK2 ULK4 UNC13B USH1G USP6NL VAV1
VAV2 VAV3 VDR WASF2 WDR11 WT1 YWHAB YWHAE YWHAG YWHAQ YWHAZ ZDHHC13 ZEB2 ZFHX4 ZHX3 ZMAT3 ZSCAN26
